# S-(hydroxymethyl)glutathione dehydrogenase (NAD+) activity

Organism: Schizosaccharomyces pombe
Source: Gene Ontology annotations
Aspect: molecular function
Evidence codes: IEA electronic annotation; ISS sequence or structural similarity

Catalysis of the reaction: S-(hydroxymethyl)glutathione + NAD+ = S-formylglutathione + NADH + H+.

Genes annotated directly (2):
- fmd1 (glutathione-dependent formaldehyde dehydrogenase): enables, ISS; IEA
- fmd3 (glutathione-dependent formaldehyde dehydrogenase): enables, ISS; IEA

Identifier: GO:0106322
Parent terms: is a S-(hydroxymethyl)glutathione dehydrogenase [NAD(P)+] activity
